Gene list: negative regulation of cell communication (GO:0010648)
Species: Drosophila melanogaster
Database: FlyEnrichr library GO Biological Process 2018
Set type: genes annotated to a Gene Ontology biological process

Genes (25):
Alk, Apc2, btl, Cad96Ca, CG10702, CG3277, Ddr, dnt, drl, Drl-2, Egfr, Eph, htl, InR, Nlg2, Nrk, Pvr, Rdl, Ret, Ror, sev, sty, Tie, TkR99D, tor
